# Extracellular vesicle-mediated signaling in recipient cells

Organism: Homo sapiens
Source: miEAA, miRPathDB WikiPathways mature

microRNAs (93):
hsa-let-7a-5p, hsa-let-7f-2-3p, hsa-let-7g-5p, hsa-miR-1-5p, hsa-miR-101-3p, hsa-miR-125a-5p, hsa-miR-125b-5p, hsa-miR-126-3p, hsa-miR-128-3p, hsa-miR-130a-3p, hsa-miR-132-3p, hsa-miR-133a-3p, hsa-miR-133b, hsa-miR-135a-5p, hsa-miR-135b-5p, hsa-miR-139-5p, hsa-miR-142-5p, hsa-miR-143-3p, hsa-miR-144-3p, hsa-miR-144-5p, hsa-miR-145-5p, hsa-miR-146a-5p, hsa-miR-148a-3p, hsa-miR-154-5p, hsa-miR-155-5p,
hsa-miR-16-5p, hsa-miR-181a-5p, hsa-miR-183-3p, hsa-miR-18a-5p, hsa-miR-193a-3p, hsa-miR-193a-5p, hsa-miR-196b-5p, hsa-miR-199a-3p, hsa-miR-199a-5p, hsa-miR-19a-3p, hsa-miR-200a-3p, hsa-miR-205-5p, hsa-miR-206, hsa-miR-21-5p, hsa-miR-218-5p, hsa-miR-224-5p, hsa-miR-26a-5p, hsa-miR-27a-3p, hsa-miR-27a-5p, hsa-miR-27b-3p, hsa-miR-29b-1-5p, hsa-miR-29b-3p, hsa-miR-30a-5p, hsa-miR-323a-3p, hsa-miR-326,
hsa-miR-34a-3p, hsa-miR-34a-5p, hsa-miR-34b-5p, hsa-miR-34c-5p, hsa-miR-365a-3p, hsa-miR-3661, hsa-miR-3690, hsa-miR-376c-3p, hsa-miR-378b, hsa-miR-378c, hsa-miR-378d, hsa-miR-378e, hsa-miR-378f, hsa-miR-378h, hsa-miR-378i, hsa-miR-409-3p, hsa-miR-422a, hsa-miR-425-5p, hsa-miR-433-3p, hsa-miR-4427, hsa-miR-449a, hsa-miR-449b-5p, hsa-miR-4506, hsa-miR-452-5p, hsa-miR-4638-3p,
hsa-miR-4680-3p, hsa-miR-4799-5p, hsa-miR-487b-3p, hsa-miR-491-5p, hsa-miR-497-5p, hsa-miR-5187-3p, hsa-miR-543, hsa-miR-574-3p, hsa-miR-590-5p, hsa-miR-6072, hsa-miR-624-3p, hsa-miR-631, hsa-miR-663a, hsa-miR-6891-3p, hsa-miR-708-5p, hsa-miR-744-5p, hsa-miR-7849-3p, hsa-miR-875-5p
